Organism: Homo sapiens
Source: Gene Ontology annotations
Aspect: molecular function
Evidence codes: NAS non-traceable author statement

Genes annotated directly (1):
- PRDX3: enables, NAS PMID:7733872

GO term: NADH-dependent peroxiredoxin activity
Catalysis of the reaction: a hydroperoxide + H+ + NADH = an alcohol + H2O + NAD+.
Identifier: GO:0102039
Synonyms: alkylhydroperoxide reductase activity
Parent terms: is a peroxiredoxin activity
